Phenotype: decreased cytosolic half-mer polysome level
Species: Schizosaccharomyces pombe
Database: PomBase single-locus phenotype annotations
Description: A physical cellular phenotype observed in the vegetative growth phase of the life cycle in which cells contain fewer half-mer polysomes in the cytosol than normal. A half-mer polysome is a complex consisting of an mRNA bound to a single small ribosomal subunit, followed by one or more complete bound ribosomes.
Identifier: FYPO:0006037
Synonyms: cytosolic half-mer polysomes present at decreased level; decreased cytosolic half-mer polysome level during vegetative growth; decreased cytosolic halfmer polysome level; reduced cytosolic half-mer polysome level
Parent terms: is a altered level of macromolecular complex during vegetative growth

Genes whose perturbation gives this phenotype (5):
- sty1 (mitogen-activated protein kinase Sty1): sty1delta (deletion, Other) PMID:18065650
- rpl2802 (60S ribosomal protein uL15): rpl2802delta (deletion, Other) PMID:38295128
- tif1 (translation initiation factor eIF4A Tif1): tif1+ (wild_type, Knockdown, Particle size and count assay) PMID:10462529
- rpl502 (60S ribosomal protein L5): rpl502delta (deletion, Other) PMID:38295128
- atf1 (Atf-CREB family transcription factor Atf1): atf1delta (deletion, Other) PMID:18065650
